ATMIN (ATM interactor)
Homo sapiens, ChEA3 tissue library, prostate

Content: genes co-expressed with the factor in samples of this tissue

Co-expressed genes (300):
AP1G1, CMTR2, FECH, UBE4A, ARPP19, CPSF2, PTER, CNOT1, NECAP1, POLR3B, GTF2A1, CCNT1, MAPK1, LARP4, GPAM, PLPP6, ZFP1, PGM2, NARS1, GFM1, TRUB1, AQR, EID1, HSDL1, RNF6,
CAPRIN1, ZBTB33, G3BP2, BBS10, IDE, KLHL11, FHIP2A, RTL6, ALOX15, MED1, USP10, UBQLN1, GSPT1, RANBP6, GTF2H2C, ZNF770, CHP1, DLD, MFN1, TBK1, SRP54, SEC23IP, HBS1L, PEX12, ADNP2,
GFM2, PRKAA1, OSBP, CCT2, RPAP3, ARCN1, IREB2, UBE2G1, ELOVL5, ZNF260, FBXO28, ZNF24, CUL5, ZBTB6, MAPK6, SELENOI, SHOC2, HTR2C, ZC3HAV1, ENDOD1, ERI2, NAT1, ZNF286A, WSB2, GULP1,
DDX6, NSF, GSR, GPRASP2, PDHX, URI1, RPL6, CMTM4, PNPO, DCLRE1A, JADE3, GTF2H2B, GHITM, SEC23B, NCAM2, MIS12, PUS3, ZNF146, GTF2E1, TBL1XR1, KDM1B, RP11-111K18.1, ITFG1, C6orf120, ZNF92,
EPRS1, GDI2, CS, EIF4G2, MFAP1, FBXL17, SNAP29, EXOC5, RCN2, IPO8, MME, CLDN12, CUL4A, WDR88, PMS2, FAM218A, CAAP1, MRPS35, DLAT, STRBP, PPP3CA, LIMCH1, AAGAB, POLR2B, BLTP2,
CREBL2, PRKACB, PIGW, TYW1, UFL1, KBTBD7, SLC31A1, ST13, XPOT, ZBTB14, IMPACT, THNSL1, SEL1L3, CAND1, MTCH2, PRRG1, TSPYL1, MMUT, MAGEA2B, DNAJA2, ZNF287, NETO1, PIK3R4, ETFA, INTS2,
HDHD2, RP11-341B24.3, RGS9BP, VPS35, CFAP97, ATP5F1B, KCTD20, KDM6A, TWF1, MAK16, GSK3B, SETD7, SLC27A2, RBM12, VPS37A, NUP88, EIF4B, SMIM10L1, RHOT1, CCDC47, SLC39A9, CPNE3, C5orf22, RAB19, DCAF12,
DHX40, BCL2L13, POT1, KARS1, YWHAE, SF3B3, SBNO1, VAMP7, FAM120AOS, SLC39A8, SEPHS2, SLC35B4, ZBTB24, KLHL9, PPAT, SEPTIN3, UHMK1, AGGF1, GCH1, OPA1, PAK2, ASB7, PET117, REST, PSMC2,
NLN, NUDT21, DDX21, JPT2, YWHAG, APPBP2, MAGEA6, C11orf71, SGPP1, ZNF582, BEX2, NETO2, RABL3, MFAP3, CNDP2, ELMOD2, LEO1, SYNJ1, ZNF658B, EIF4EBP2, DDX3X, DNM1L, MTPN, PRPS1, GNS,
ZBED4, PLAA, DSG2, LYPD8, ASCC3, MAGEF1, FRG1JP, GRK1, PANK3, MBLAC2, TMBIM6, ATF1, ARL1, NOLC1, RP5-1028K7.3, PHKB, PPP6C, SMG8, SMARCE1, API5, SMU1, AREL1, CEP20, SYNCRIP, MTNAP1,
FOCAD, RAB10, CNOT7, ZNF730, TPI1P2, CLGN, OLA1, NUDT16L2P, MIER3, FAM8A1, ORC5, TMX2, TCP1, FYTTD1, NALF2, PALS1, SPECC1L, RBBP9, MPP2, PRKCI, STYX, FIGNL1, MTMR12, SLC30A9, ZNF232,
CENPN, EIF4A1, TMEM33, BAG5, BTBD1, PMPCB, COPG2, LHX2, MAGEA3, FAF2, DIRAS1, FOLH1, PSMA4, BX255923.2, HNRNPF, DOLK, HEATR1, ME1, TFRC, STXBP5L, PRDX3, SRP14, ZNF607, PCCB, TCAIM
